Gene set: hsa-miR-4665-5p
Species: Homo sapiens
Database: Harmonizome dataset TargetScan Predicted Nonconserved microRNA Targets
Link: http://www.targetscan.org/cgi-bin/targetscan/vert_70/targetscan.cgi?mirg=hsa-miR-4665-5p
Set type: microRNA
Association: target gene-microRNA associations predicted using nonconserved miRNA seed sequences
Measurement: association by computational motif search

Genes (700):
LOC100132146, IRX5, SCUBE3, EXOG, LOC100505549, HMGXB3, NKAPL, ZNF444, PPM1E, HEATR3, FILIP1L, NTN5, FBN1, KRT23, VDAC2, GAD2, UPP2, SDCBP2, SLC10A2, ZNF32, BHLHE41, FSTL1, CTNND2, CEBPG, SSR1,
ELOB, FAM50B, AKNAD1, S100G, DCLK1, CASP10, JAZF1, ATP11AUN, WASHC4, TBC1D7, ZNF823, TMIGD2, REG3A, PCDHB13, SPA17, PCDHB11, HAL, ZNF629, PHYH, COPG1, UFL1, STX8, SPTAN1, ASXL1, SPIB,
C12orf75, METTL9, VPS13A, ELOVL2, CCDC148, SPIDR, SIRT2, LRRC28, PSENEN, SENP6, RNLS, PURG, C18orf54, TTC17, TMEM217, RBMX, CBLN1, FAM217A, EIF2AK3, PLEKHG7, WDHD1, LALBA, SPRR1B, THUMPD2, ACLY,
MAFIP, BPIFA1, ZNF20, PTPRR, TNFRSF9, TCP11L1, LEFTY2, TLNRD1, DELE1, FAM216B, KLHL28, ZNF268, MTHFD2L, TEKT4P2, IRAK1, IP6K3, FKBP5, SPEN, MYCT1, MRC1, UBOX5, MYCBP2, FTO, TACR1, XKR6,
CA10, CA13, TSPAN15, ASS1, ABCF1, SLC9A8, NUP98, ADAR, LEMD1, LAPTM4B, VAMP1, OVOL2, SAP30BP, CASP14, PLEKHA7, BBS12, UQCC3, MFAP4, CHAF1A, SOX7, THEM4, GANAB, SPINT1, COL8A2, PLP1,
SLC16A11, TSGA10, FOXA3, TRIL, C1orf198, LDHD, TMX2, PPAN-P2RY11, NSD1, FUZ, DIRAS2, ASPH, UNC119B, MYL12A, ABHD6, TDRKH, NOC2L, SRL, LURAP1, CPLX3, OTOR, GLDN, C10orf53, PRPH2, CIAO3,
NOTCH4, BCLAF1, P2RY11, ADAP2, ATP10B, PKDREJ, KRTAP10-7, DDX17, F2RL1, RAB3B, SERPINA6, MKNK2, MAPK9, ESRP2, TMPRSS4, DYSF, ENDOU, PTGER3, GAL3ST3, RAB11FIP5, CYP27B1, CSF1R, CFAP418, FAM234B, PRND,
TEKT4, FIMP1, LRRN2, CCDC88C, P2RX7, PNOC, MGST2, OCM2, ASB11, CTBS, SEPTIN8, CNKSR1, TTC39B, NUMB, THOC5, FCMR, SLC30A7, NOL10, ACTB, VPS37D, DOK1, RUNDC3A, PAPOLG, HSD11B2, NAB2,
PITPNA, CNNM1, DLX6, SPIN3, PCDHGB3, PCDHGA11, FGF1, ZNF385B, CLEC2D, PCDHGC5, PCDHGA10, PCDHGA2, SIAH2, PCDHGA12, FMO2, CHPF, ANTXR1, OCM, COL1A2, PNMA8B, SLC8A1, BNIP3L, ST13, ZNF322, LCE1B,
DCTN2, TRIM32, SPDYE3, PIAS3, PBLD, GPR3, POU3F2, SGF29, PCDHGA6, PCDHGB7, PCDHGB1, PCDHGB2, AUP1, GPBP1, RSPO2, PNPLA6, PCDHGA8, ORAI2, FAM86C1P, PCDHGA7, POLE3, PCDHGA3, PCDHGA5, DNAJB12, PCDHGA1,
PCDHGA4, RAD9B, PCDHGB6, DNAJC14, PCDHGA9, VPS25, CCDC184, OLFML1, C10orf71, RAB3A, ACHE, CABP5, PCDHGC4, PCDHGC3, PCDHGB4, PCDHGB5, LRRC1, EDN1, SNTB1, NECTIN2, RGS11, G3BP2, SLC52A1, NEUROD2, MEN1,
TMTC2, ZMIZ2, STUB1, EI24, CALB2, DENND3, C1orf115, RSU1, MINK1, INHBC, YIF1B, ZDHHC15, CXADR, TPD52L3, ARHGAP31, PAX9, NSG2, SAMHD1, CACNA1C, TCOF1, PHKA2, NAT16, PRKCA, TAB1, REEP6,
COQ7, TMEM151A, ZNF691, CACNA1D, B4GALNT3, CACNA1I, GPC4, FAM110A, NEBL, WNT1, NDEL1, PACS1, ATCAY, AFF2, FAM86B1, HAPLN4, HPGDS, SBF1, CITED4, TCAF1, EEF2KMT, FXYD7, PTGIS, LRRK1, PLVAP,
COL6A2, MDK, IRAG1, KCNJ10, LAMP5, ZNF446, SSC4D, FZD1, TSKU, TMEM105, PPP4C, BRWD3, LTBP2, ATP5IF1, MAPK4, PRG3, MAPDA, PGAM2, TCF12, FMNL1, IL17C, ANKRD52, VPS37B, AIG1, SLC25A23,
FOXP4, AMER1, CSTPP1, ACBD7, C17orf107, PCYT1B, CD34, CLDN9, MEAF6, DIPK2B, KLHL24, ZSWIM4, CD3E, CERT1, ID1, ZNF527, CRYBB1, NEGR1, NKAIN1, NXT2, CADM4, STK11, ZBTB7B, ADGRG6, DEF8,
SRRM4, WDR59, GIMAP1, CEACAM19, SH3BGRL3, SNRNP70, BMP6, ATG4C, C5AR1, TRAPPC9, EHBP1, KLK15, NDRG3, MAGI1, TIE1, EPM2A, PSMC2, INPP5J, TRIM29, SEC24A, PARP9, MAT1A, AGTRAP, EMILIN1, SLFN13,
HSDL2, COG5, CRTC1, RNF216, HP1BP3, OPN3, SLAMF8, PKP2, TMEM119, CLDN2, GDNF, UCN2, RNF144A, H1-10, RTL8A, TRMT61A, NCOR2, MSS51, FBXL2, SH3TC2, DNAL4, IGFL3, P3H2, AGFG2, KRI1,
GHRH, HPSE2, RTL10, KLHL14, KCTD2, TRPC4AP, SLC25A29, HMGB3, DNASE1L1, POGK, SIAH1, TSPEAR, PRDX2, GALNS, FXYD5, MYSM1, ZKSCAN8, WDFY1, CSF2RB, MUS81, RHPN1, PPT2, TMCC1, TM2D2, PRKACA,
HSF1, VAMP2, SRC, NABP1, SPC25, IL13RA1, GIT2, TMEM132E-DT, SPEF1, TM9SF2, TXK, UBQLN1, RABGGTB, ENTPD2, TUBAL3, SKI, FAAH, MTG2, TPGS2, CCDC186, ANKRD13B, TTC31, KDELR3, HRH1, PPP1R3C,
LINC03040, POFUT1, ADAM12, IGF2BP3, GYS2, SPICE1, RAB33B, FRMD8, SORBS2, CRK, PDSS2, ZDHHC3, PCGF3, PCSK6, HMGA1, DIRAS1, SDC3, ANKRD36B, SHROOM1, RPAIN, CTSS, YIPF6, POLR2M, BCL2L1, MTHFSD,
ARHGEF10, IRF2BPL, ZBTB33, KRT1, BCDIN3D, PNCK, MCFD2, CLDN11, CRYZ, INA, NSL1, FPGS, FIBIN, DMBT1, ETFBKMT, DNAJB14, CYP2B6, FHDC1, DNAJC16, GCOM1, PABPC4, CADM2, RALY, NBN, KLK2,
EFHD1, CCN4, BACE1, SEC14L1, G6PC2, ARL4D, TWSG1, PIPOX, SERF2, PCSK7, PRPF38B, IL6ST, ZNF275, BCAM, STAC2, GRIK2, ZNF648, HNRNPAB, UPK2, ENKUR, FAM234A, KIAA1210, TYW5, ELFN2, EIF5AL1,
CFAP77, UBXN10, RNF10, C6orf141, BEST1, DUSP8, HCFC1, PACSIN2, ELOA, SH2D4A, RABIF, POP4, PRRC1, GPSM1, EFCAB13, KRT222, CDH22, MAP1A, ADIPOQ, ATPAF1, FAAP20, CELF3, CALHM5, FBRS, AFTPH,
MICU3, FUCA2, COL19A1, PNMA1, WHRN, ANK2, NKAPD1, RPAP3, CBARP, HDHD3, USP22, ZC3H3, DDX19A, FNDC7, SDHAF1, SYNDIG1L, CLEC5A, NUDT15, TTYH2, PMEL, GRM3, NUTM2G, MAP3K9, HTR3A, AJUBA,
ADAMTS9, FOXN1, STAM2, EPOP, LRRC38, ZNF501, FOXA1, PDK1, AVPR1A, UBE2N, PPP6C, LRCH1, MRPS34, STX17, UBE2NL, APOBEC3C, CHUK, BRPF1, CHRNB2, SYNPR, SLC39A3, MACO1, CXCL12, MBD2, ENY2,
C2CD5, GUCA1B, DOC2A, RFX4, PTPRO, FBXW11, ATAD2B, C5orf15, SLC12A6, LTAP1, RBM41, HOXB5, ITFG2, EPB41L4A, MXD1, PALM2AKAP2, MAK, KATNAL2, DPP6, RBFOX1, NAPG, C16orf82, TNFAIP2, SLC13A3, RNF111,
CPSF7, UBE2F, POU4F1, ASAP1, KCNE1, MRPS27, UPF2, S1PR2, FBLIM1, PTGDR2, RERG, TMEM106A, FGFRL1, LRRC8C, DR1, SAMTOR, BCL2L15, ITSN2, TEPSIN, SIK2, LRRC8E, CLVS1, PLGLB1, PLGLB2, KCTD20,
NUAK1, SHISA3, ZFP14, ADRA1A, ATP6V1A, PRIM2, TKT, TSHZ2, KLK10, SPTSSA, FLOT2, S100A10, MYL12B, UBAC2, PLD6, RAB3D, GRIA4, EXOSC3, ENTPD8, TRANK1, STIM2, C5orf22, DVL3, PLPPR5, PARP15
